# Epithelial cell, Lung, Non-Small Cell Lung Cancer

Organism: Homo sapiens
Source: CellMarker 2.0
Tissue: Lung
Condition: Non-Small Cell Lung Cancer

Marker genes (4):
- KRT8 (keratin 8): experiment (PMID 32405060)
- CD24 (CD24 molecule): experiment (PMID 32405060)
- EPCAM (epithelial cell adhesion molecule): experiment (PMID 32405060)
- KRT18 (keratin 18): experiment (PMID 32405060)

Cell Ontology: CL:0000066
Papers: CD45 + CD326 + Cells are Predictive of Poor Prognosis in Non-Small Cell Lung Cancer Patients. Clinical cancer research : an official journal of the American Association for 2019 (PMID 31383733) | A single-cell and single-nucleus RNA-Seq toolbox for fresh and frozen human tumors. Nature medicine 2020 (PMID 32405060)
